MKNK2 (MAPK interacting serine/threonine kinase 2)
Homo sapiens, KEA3, BioGRID 2021 library

Content: binding partners from BioGRID

Interacting proteins (42):
ADCK1, BAG6, BHLHE41, CD99L2, CELF1, CSTF2, CUL2, CUL4B, EIF4G1, ELAVL1, ESR2, EXOC3, HAUS7, KHSRP, MAPK1, MAPK14, MAPK8, MESD, MIF, MRRF, NOLC1, NUDT21, PLXNA3, PSMA1, RAB11FIP2,
RBM26, RBM4, RBX1, RICTOR, RPL7A, SYMPK, TICAM1, TRAP1, TRIM25, TUT7, USP15, VBP1, VCL, VHL, WDR46, WWP2, ZMYM1
